YTHDF3 (Homo sapiens): relations recorded in curated interaction databases

YTHDF3 interacts with ACBD5 (BioGRID) [PMID 34079125]; ACE2 (BioGRID) [PMID 34709727]; AGO1 (BioGRID) [PMID 29395067]; AGO2 (BioGRID) [PMID 29395067]; AGO3 (BioGRID) [PMID 29395067]; AKAP1 (BioGRID) [PMID 34079125]; ALG13 (BioGRID) [PMID 29395067, 34133714]; ANKHD1 (BioGRID) [PMID 34133714]; ANKRD17 (BioGRID) [PMID 29395067]; ATXN2 (BioGRID) [PMID 29395067]; B9D2 (IntAct/BioGRID) [PMID 26638075]; BICC1 (BioGRID) [PMID 29395067]; BMI1 (BioGRID) [PMID 24457600]; BRCA1 (BioGRID) [PMID 26831064]; BSG (BioGRID) [PMID 34709727]; BTRC (BioGRID) [PMID 25900982]; CAMKK2 (IntAct/BioGRID) [PMID 32707033]; CANX (IntAct/BioGRID) [PMID 29568061]; CAPRIN1 (BioGRID) [PMID 29395067]; CCNF (BioGRID) [PMID 36114006]; CDK7 (IntAct/BioGRID) [PMID 29568061]; CELF1 (BioGRID) [PMID 29395067]; CEP19 (IntAct/BioGRID) [PMID 26638075]; CEP85 (BioGRID) [PMID 29395067]; CFTR (IntAct/BioGRID) [PMID 26618866, 36012204].
YTHDF3 interacts with CLEC4D (BioGRID) [PMID 34709727]; CLEC4E (BioGRID) [PMID 34709727]; CNOT1 (BioGRID) [PMID 29395067]; CNOT10 (BioGRID) [PMID 29395067]; CNOT11 (BioGRID) [PMID 29395067]; CNOT2 (BioGRID) [PMID 29395067]; CNOT3 (BioGRID) [PMID 29395067]; CNOT4 (BioGRID) [PMID 29395067]; CNOT6L (BioGRID) [PMID 29395067]; CNOT7 (BioGRID) [PMID 29395067]; CNOT8 (BioGRID) [PMID 29395067]; CNOT9 (BioGRID) [PMID 29395067]; CPEB1 (IntAct/BioGRID) [PMID 35140242]; CPEB4 (BioGRID) [PMID 29395067]; CPSF7 (BioGRID) [PMID 34133714]; CSDE1 (BioGRID) [PMID 29395067]; CSF1R (IntAct/BioGRID) [PMID 35384245]; CTSB (BioGRID) [PMID 34709727]; CTSL (BioGRID) [PMID 34709727]; CTSS (BioGRID) [PMID 34709727]; CTTN (BioGRID) [PMID 34133714]; DAZL (BioGRID) [PMID 29395067]; DCAF4 (BioGRID) [PMID 37689310]; DCP1A (BioGRID) [PMID 29395067]; DCP1B (BioGRID) [PMID 29395067].
YTHDF3 interacts with DDOST (BioGRID) [PMID 35271311]; DDX1 (BioGRID) [PMID 29395067]; DDX3X (BioGRID) [PMID 29395067]; DDX6 (BioGRID) [PMID 29395067]; DHX57 (BioGRID) [PMID 29395067]; DICER1 (IntAct) [PMID 21858095]; DMRTB1 (BioGRID) [PMID 34133714]; DOT1L (BioGRID) [PMID 35850772]; DPP4 (BioGRID) [PMID 34709727]; DZIP3 (BioGRID) [PMID 29395067]; EDC3 (BioGRID) [PMID 29395067]; EFTUD2 (BioGRID) [PMID 28515276]; EIF4A1 (BioGRID) [PMID 29395067]; EIF4ENIF1 (BioGRID) [PMID 29395067]; EIF4G2 (BioGRID) [PMID 29395067]; EPHA1 (IntAct/BioGRID) [PMID 35384245]; EPHA8 (IntAct/BioGRID) [PMID 35384245]; EXOSC5 (BioGRID) [PMID 34133714]; FAF1 (IntAct/BioGRID) [PMID 26389662, 28443643, 32296183]; FAM120A (BioGRID) [PMID 29395067]; FAM120C (BioGRID) [PMID 29395067]; FAM193A (BioGRID) [PMID 29395067]; FAM98A (BioGRID) [PMID 29395067]; FBL (IntAct/BioGRID) [PMID 29568061, 34079125]; FMR1 (BioGRID) [PMID 29395067].
YTHDF3 interacts with FOXA1 (BioGRID) [PMID 30572598]; FOXO1 (BioGRID) [PMID 36964488]; FUBP3 (BioGRID) [PMID 29395067]; FURIN (BioGRID) [PMID 34709727]; FXR1 (BioGRID) [PMID 29395067]; FXR2 (BioGRID) [PMID 29395067]; FZR1 (BioGRID) [PMID 33306668]; G3BP1 (BioGRID) [PMID 26777405, 29395067]; G3BP2 (BioGRID) [PMID 29395067]; GARRE1 (BioGRID) [PMID 29395067]; GAS5 (BioGRID) [PMID 31619268]; GIGYF1 (BioGRID) [PMID 29395067]; GLE1 (BioGRID) [PMID 29395067]; GRSF1 (BioGRID) [PMID 29395067]; HDLBP (BioGRID) [PMID 36244648]; HECA (BioGRID) [PMID 29395067]; HECW2 (BioGRID) [PMID 24163370]; HELZ (BioGRID) [PMID 29395067]; HSPA8 (BioGRID) [PMID 27684187]; IBTK (BioGRID) [PMID 29395067]; IDE (BioGRID) [PMID 33961781]; IFITM1 (BioGRID) [PMID 34709727]; IFITM3 (BioGRID) [PMID 34709727]; IGF2BP1 (BioGRID) [PMID 29395067]; IGF2BP2 (BioGRID) [PMID 29395067].
YTHDF3 interacts with ISG15 (BioGRID) [PMID 16009940]; ITFG1 (BioGRID) [PMID 25437307]; KCNK3 (IntAct) [PMID 36012204]; KCTD10 (BioGRID) [PMID 31280863]; KIF14 (BioGRID) [PMID 31586073]; KIF1C (IntAct/BioGRID) [PMID 29395067, 36931259]; KIF23 (BioGRID) [PMID 31586073]; KLF15 (IntAct/BioGRID) [PMID 35140242]; KLF16 (IntAct/BioGRID) [PMID 35140242]; KLF5 (IntAct/BioGRID) [PMID 35140242]; KLF8 (IntAct/BioGRID) [PMID 35140242]; KRT8 (BioGRID) [PMID 34079125]; LARP4 (BioGRID) [PMID 29395067, 34133714]; LARP4B (BioGRID) [PMID 29395067]; LMNA (IntAct/BioGRID) [PMID 29568061]; LRRK2 (IntAct/BioGRID) [PMID 31046837]; LSM12 (BioGRID) [PMID 29395067]; LSM14A (BioGRID) [PMID 29395067]; LSM14B (BioGRID) [PMID 29395067]; MAGEA3 (BioGRID) [PMID 31267705]; MAPK6 (IntAct) [PMID 29426014]; MARF1 (BioGRID) [PMID 29395067]; MCM2 (BioGRID) [PMID 25963833]; ME2 (BioGRID) [PMID 35831314]; MEN1 (BioGRID) [PMID 35850772].
YTHDF3 interacts with MEPCE (BioGRID) [PMID 29845934]; MERTK (IntAct/BioGRID) [PMID 35384245]; METTL14 (BioGRID) [PMID 36597993]; MEX3A (BioGRID) [PMID 29395067]; MEX3B (BioGRID) [PMID 29395067]; MKI67 (IntAct/BioGRID) [PMID 26949251]; MKRN2 (BioGRID) [PMID 29395067]; MOV10 (BioGRID) [PMID 29395067]; MYC (BioGRID) [PMID 35013218]; MYCN (BioGRID) [PMID 35013218]; NGB (BioGRID) [PMID 31405213]; NMD3 (BioGRID) [PMID 34133714]; NR4A1 (BioGRID) [PMID 33087562]; NRP1 (BioGRID) [PMID 34709727]; NTRK1 (BioGRID) [PMID 25921289]; NUP35 (BioGRID) [PMID 32344865]; OST4 (BioGRID) [PMID 35271311]; OTUD4 (BioGRID) [PMID 29395067]; PABPC1 (BioGRID) [PMID 29395067]; PABPC4 (BioGRID) [PMID 29395067]; PAN2 (BioGRID) [PMID 29395067]; PAN3 (BioGRID) [PMID 29395067]; PATL1 (BioGRID) [PMID 29395067]; PHB1 (BioGRID) [PMID 27025967]; PIK3C2A (BioGRID) [PMID 29395067].
YTHDF3 interacts with PML (BioGRID) [PMID 34795231]; POT1 (BioGRID) [PMID 20811636]; PRPS1 (BioGRID) [PMID 35831314]; PRRC2A (BioGRID) [PMID 29395067]; PRRC2B (BioGRID) [PMID 29395067, 34133714]; PRRC2C (BioGRID) [PMID 29395067]; PSPC1 (BioGRID) [PMID 35271311]; PTK6 (IntAct/BioGRID) [PMID 31980649]; PTPRO (IntAct/BioGRID) [PMID 28330616]; PUM1 (BioGRID) [PMID 29395067]; PUM2 (BioGRID) [PMID 29395067]; QKI (BioGRID) [PMID 34133714]; R3HDM1 (BioGRID) [PMID 29395067]; R3HDM2 (BioGRID) [PMID 29395067]; RAB11A (IntAct/BioGRID) [PMID 29568061]; RAB5A (IntAct/BioGRID) [PMID 29568061]; RAF1 (IntAct/BioGRID) [PMID 36244648, 37045861]; RBFOX2 (BioGRID) [PMID 34133714]; RBM22 (BioGRID) [PMID 34133714]; RBM47 (BioGRID) [PMID 29395067]; RBMS1 (BioGRID) [PMID 29395067]; RBMS2 (BioGRID) [PMID 29395067]; RC3H1 (BioGRID) [PMID 29395067]; RC3H2 (BioGRID) [PMID 29395067, 30209976]; RNF214 (BioGRID) [PMID 29395067].
YTHDF3 interacts with RPA1 (BioGRID) [PMID 24332808]; RPA2 (BioGRID) [PMID 24332808]; RPA3 (BioGRID) [PMID 24332808]; RPL10 (IntAct/BioGRID) [PMID 26496610]; RPS20 (BioGRID) [PMID 34079125]; RPS21 (BioGRID) [PMID 34133714]; RTCB (BioGRID) [PMID 29395067]; RTRAF (BioGRID) [PMID 29395067]; SAMD4B (BioGRID) [PMID 29395067]; SCAPER (BioGRID) [PMID 29395067]; SECISBP2 (BioGRID) [PMID 29395067]; SERBP1 (BioGRID) [PMID 34079125]; SERPINB6 (BioGRID) [PMID 35831314]; SF1 (BioGRID) [PMID 34133714]; SFXN1 (IntAct/BioGRID) [PMID 29568061]; SMAP2 (BioGRID) [PMID 29395067]; SMARCB1 (IntAct) [PMID 30108113]; SMG1 (BioGRID) [PMID 29395067]; SMG5 (BioGRID) [PMID 29395067]; SMG6 (BioGRID) [PMID 29395067]; SMG7 (BioGRID) [PMID 29395067]; SMG8 (BioGRID) [PMID 29395067]; SNRNP70 (BioGRID) [PMID 29802200]; SNRPA (BioGRID) [PMID 34133714]; STAU1 (BioGRID) [PMID 36232890].
YTHDF3 interacts with STIL (IntAct/BioGRID) [PMID 26638075]; STK38L (IntAct) [PMID 30108113]; STXBP5L (BioGRID) [PMID 25002582]; SYNCRIP (BioGRID) [PMID 29395067]; TAX1BP1 (BioGRID) [PMID 33545068]; TBC1D32 (BioGRID) [PMID 32060556]; TDRD3 (BioGRID) [PMID 29395067]; TEK (IntAct/BioGRID) [PMID 35384245]; TFRC (BioGRID) [PMID 34709727]; TGOLN2 (IntAct/BioGRID) [PMID 29568061]; TIAL1 (BioGRID) [PMID 29395067]; TMPRSS11B (BioGRID) [PMID 34709727]; TMPRSS2 (BioGRID) [PMID 34709727]; TMPRSS4 (BioGRID) [PMID 34709727]; TNIP2 (IntAct/BioGRID) [PMID 27609421, 30561431]; TNRC6A (BioGRID) [PMID 29395067]; TNRC6B (BioGRID) [PMID 29395067]; TNRC6C (BioGRID) [PMID 29395067]; TOP2A (BioGRID) [PMID 35271311]; TOP3B (BioGRID) [PMID 29395067, 34709727]; TP53 (BioGRID) [PMID 32807901]; TRIM56 (BioGRID) [PMID 29395067]; TRIM67 (BioGRID) [PMID 36215168]; TUT4 (BioGRID) [PMID 29395067]; UBAP2 (BioGRID) [PMID 29395067].
YTHDF3 interacts with UBAP2L (BioGRID) [PMID 29395067]; UNK (BioGRID) [PMID 29395067]; UPF1 (BioGRID) [PMID 29395067]; USP10 (BioGRID) [PMID 29395067]; VIRMA (BioGRID) [PMID 29507755]; WWP2 (BioGRID) [PMID 31048545]; XPO1 (BioGRID) [PMID 26673895]; YTHDF1 (IntAct/BioGRID) [PMID 28514442, 29395067, 33961781, 35831314]; YTHDF2 (BioGRID) [PMID 29395067, 35831314]; ZC3H7A (BioGRID) [PMID 29395067, 30995489]; ZC3HAV1 (BioGRID) [PMID 29395067]; ZCCHC14 (BioGRID) [PMID 29395067]; ZCCHC2 (BioGRID) [PMID 29395067]; ZCCHC3 (BioGRID) [PMID 29395067]; ZDHHC17 (IntAct/BioGRID) [PMID 24705354]; ZFP36 (BioGRID) [PMID 29395067]; ZFP36L1 (IntAct) [PMID 36931259]; ZNF598 (BioGRID) [PMID 29395067]; ZYX (BioGRID) [PMID 34079125].